Transcription factor: ceh-16 (Homeobox protein engrailed-like ceh-16)
Organism: Caenorhabditis elegans
Source: TFLink, small- and large-scale evidence

Targets (1115):
mcm-7 ndx-1 hmgs-1 brc-1 sucl-1 mrps-7 rps-12 zipt-16 mrck-1 cbp-1 ubc-6 ppm-1.G vgln-1 lact-9 sup-26 rpl-11.2 mes-2 noah-1 Y74C10AM.1 dvc-1 cogc-2 mcrs-1 lin-54 pqn-27 srlf-36
inx-5 dhhc-9 vps-32.1 dip-2 mab-5 rps-10 lit-1 lntl-1 fubl-2 vhp-1 coh-1 his-3 gna-1 rpb-7 taf-11.3 glr-6 taf-10 dcn-1 mnk-1 lin-14 nurf-1 eef-2 alg-2 ani-1 dpy-22
csn-1 spn-4 rfp-1 rps-28 nhr-23 trap-3 rpl-23A.2 figl-1 cids-2 ints-4 gmps-1 srgp-1 mrpl-40 mek-5 bet-2 clsp-1 sec-3 let-630 aps-3 ltd-1 sws-1 sup-35 mut-15 dhs-2 vab-10
nfya-1 idhg-1 ret-1 cgef-1 dnj-13 uev-1 W01C8.5 drap-1 rfc-4 vbh-1 gst-20 clp-4 mtm-3 larp-1 cct-1 mcm-2 lnp-1 rps-27 tag-123 tos-1 grsp-3 mig-5 iscu-1 hlh-11 cox-5A
lpr-6 mtm-5 mob-3 rpl-36 rsp-6 jun-1 mrpl-12 pas-4 set-16 gmeb-1 rnf-1 mafr-1 npp-12 rps-17 nhr-57 mpz-5 eef-1A.1 cls-3 nhr-90 ska-1 hsp-3 spat-3 mev-1 cas-1 fip-5
rps-3A sams-1 sqrd-1 larp-5 srz-97 tba-8 aqp-1 ppm-1.A rpl-29 rbr-2 ttr-15 eif-2Bbeta sld-2 cpsf-1 plp-2 eif-3.E rps-25 smp-1 ulp-4 nhr-19 sti-1 txt-11 hum-5 rps-3 nuo-1
ddx-17 grd-3 mig-38 baf-1 smg-8 cdk-5 skr-19 hecd-1 mrpl-17 atg-18 cdc-6 atf-6 ttc-7 lgg-2 cku-80 sma-2 ceh-20 tars-1 his-40 sdha-1 pcrg-1 nhr-43 fzr-1 nhr-177 ucr-2.1
tbc-1 rpl-37A srh-89 let-70 lpr-3 fbxa-90 lin-9 mans-3 agt-2 cyn-4 rpl-12 sftb-1 fubl-3 daf-19 egg-5 kvs-3 lig-4 inx-13 col-117 acs-2 pqbp-1.1 plrg-1 cash-1 dnc-1 sec-16A.2
adt-2 lmp-1 jhdm-1 acin-1 hmg-4 pbs-1 fox-1 apb-1 smu-1 ced-5 rpt-2 eor-2 cct-8 zip-2 hyl-2 aars-1 nhr-251 aakb-2 cebp-1 pigl-1 unc-23 gex-3 cyn-10 phb-2 arp-11
dnj-14 rpl-7A ran-1 hst-6 ndx-6 myrf-2 cdkr-3 rpsa-1 allo-1 rde-8 ivns-1 wht-3 grk-1 rab-18 nhr-32 eef-1B.1 pcn-1 kbp-4 rae-1 nspc-17 pcaf-1 npp-13 his-48 cpf-1 FKBP-2
rga-1 ubq-2 hrpa-1 nath-10 ssp-10 grd-10 sel-10 usp-46 knl-3 lin-53 rec-1 fbp-1 atx-2 hyls-1 bmy-1 tatn-1 mcm-4 sqv-3 ppm-2 rga-8 lin-59 rbc-1 immt-1 mbk-1 rnp-6
ndc-80 mrpl-23 ima-1 mif-3 rsr-1 sec-15 pqn-51 nhr-175 suco-1 zen-4 lbp-4 grd-13 usp-33 fis-2 glit-1 mvk-1 nhr-93 exc-15 nhr-68 malt-1 nhr-137 efl-1 aat-3 cyc-2.1 rpl-36A
rgs-7 sas-4 sup-17 sas-5 hsp-60 rbm-3.2 aps-2 nhr-34 act-4 nipi-3 pan-1 dct-6 rpl-35 lron-10 his-2 vps-2 nos-3 vps-4 dao-5 pix-1 mdt-1.2 mdf-1 ndk-1 clec-104 nrde-2
pals-22 metl-1 cox-6A ipla-6 fkh-7 nhr-48 rpl-26 egl-3 abcf-2 sre-23 rps-6 atp-4 set-21 tent-5 tag-281 hpo-9 gcn-2 his-24 ife-2 hsp-6 fib-1 atf-7 ran-5 spp-13 ears-2
nlp-24 atg-2 rpl-3 klc-1 nhr-140 clc-2 fipr-17 phf-14 eif-2Bgamma nhr-46 pfd-3 hex-3 tag-77 snr-4 unc-40 inx-12 hsp-110 mes-6 gly-20 gly-11 pabp-2 dnj-16 cdk-9 ptr-11 usp-14
dpm-3 nasp-2 gsa-1 nrde-4 nhr-179 hsp-90 aco-2 ptps-1 nhr-152 lep-2 nmat-2 rab-11.1 rpb-12 tasp-1 epc-1 kel-3 rbx-1 hinf-1 efl-3 aco-1 eef-1G lin-35 hmg-1.1 eel-1 nuo-2
lin-42 pcf-11 ceh-92 eif-3.G dad-1 aly-2 tag-294 snu-66 scc-2 cest-5.1 scpl-3 hpr-9 rpl-17 rps-21 gst-27 tomm-20 eif-3.C mdf-2 evl-14 oac-46 rsl-24D1 romo-1 frm-2 rme-4 rpl-38
glt-3 cdc-48.1 rps-15 mask-1 utp-20 unc-62 aak-2 col-98 epg-7 srh-76 nra-2 rps-29 ahcy-1 ccch-3 san-1 srh-2 mog-4 rbg-2 par-3 rbm-3.1 pkc-3 lin-22 cap-1 ubc-7 npp-18
mrpl-28 wrt-5 dhs-27 col-2 pig-1 obr-4 rpa-2 jmjd-1.2 rheb-1 gsp-2 smp-2 lsy-2 tra-4 wve-1 mrps-17 maph-1.1 immp-1 ntl-2.1 ceh-13 skn-1 dpy-11 dlg-1 jac-1 ccdc-47 hmg-6
ahsa-1 sesn-1 exos-8 rps-9 unc-115 itsn-1 btf-1 ama-1 mif-4 dlc-1 vha-13 hcp-6 memb-1 ubxn-1 utx-1 lin-15B ubc-3 timm-23 tres-1 tsn-1 set-4 ooc-3 ifet-1 nhr-280 hpr-17
thoc-7 vps-37 C51G7.5 pfn-2 drr-2 dsh-2 mrpl-45 ufd-3 fau-1 polh-1 cox-4 cpf-2 rps-14 umps-1 ekl-5 ntl-11 din-1 acl-1 gfi-3 phm-2 pms-2 mrps-21 har-1 unc-73 rpl-32
mrpl-47 crh-2 lin-46 pph-4.1 nas-10 lpr-5 selt-1.1 apa-2 vha-12 mrt-2 kbp-5 epg-6 nmad-1 top-2 mcm-5 htz-1 acs-21 gly-12 bec-1 ztf-7 nhl-2 exos-3 dpy-23 lsm-1 txbp-3
sop-3 atad-3 spt-16 cnb-1 cye-1 dhs-8 pqn-87 rpl-14 pvf-1 cyn-15 zip-1 ucr-2.2 dyn-1 tub-2 lrk-1 kbp-1 rad-54.L2 nhr-44 nhr-25 urm-1 reps-1 gei-1 ruvb-2 bag-1 jtr-1
spk-1 fkb-2 lpd-2 rpb-3 dpy-27 cct-6 set-26 wwp-1 rpl-39 tram-1 miz-1 nhr-259 trm-2A dnj-12 clec-126 rps-5 cJTB-like hrpu-2 zyg-11 rpn-9 snt-2 srh-16 zip-4 col-42 rpl-28
nhr-142 piit-1 aps-1 cdk-4 syd-2 ubl-5 dhhc-1 ceh-16 egl-30 lgl-1 ctg-1 praf-3 swt-5 atp-2 saeg-1 hxk-2 idhb-1 agl-1 nhr-119 calu-1 mboa-7 kbp-3 akap-1 nhr-255 mlcd-1
abtm-1 rnh-2 unc-108 iff-1 tctn-1 vha-15 spcs-2 txdc-12.1 ins-39 kle-2 lev-9 pab-2 gpap-1 pqn-20 ints-1 ifbp-1 fbxa-61 tag-65 jmjd-4 osgl-1 vig-1 nhr-113 taf-12 nol-56 pfs-2
col-144 cnnm-2 tps-2 asb-2 wip-1 tiar-2 vps-51 ptrn-1 ajm-1 tba-2 sco-1 cyp-13B1 set-2 sly-1 twk-5 oac-51 noca-1 aldo-2 pqn-59 eif-1.A wrt-10 sax-1 dhhc-14 atp-1 spe-39
chaf-1 mai-1 akt-2 ubxn-2 hat-1 bir-1 rpl-10a pat-4 wah-1 ubxn-6 sec-61.G swt-6 pdi-6 nlp-4 ubc-9 vha-16 emb-1 sur-2 gcy-33 rbc-2 misc-1 spas-1 rps-15A rcor-1 maa-1
swp-1 enri-1 rab-30 ima-3 sma-9 lin-10 sms-2 hmp-1 dnj-22 rpl-9 kel-1 tmem-107 mekk-3 rpn-2 gas-1 unc-85 ekl-4 mtm-9 his-4 serp-1.1 ddp-1 rpl-15 smn-1 cap-2 nhr-168
manf-1 rpl-41.2 spc-1 sym-1 aakg-1 tag-280 nra-3 ubc-25 wdr-46 cyc-1 npr-23 fkb-1 cup-14 adm-2 iff-2 grd-5 attf-3 dnj-9 aakg-5 snrp-40.1 ldh-1 egl-27 act-3 col-166 copz-1
cox-14 riok-1 tmed-10 gbf-1 fbxb-85 mcu-1 rsp-1 imb-3 asg-2 dhhc-7 cra-1 pqn-39 puf-9 rpl-5 arp-1 frg-1 emb-4 osr-1 wapl-1 gob-1 wts-1 col-107 arid-1 lgg-1 algn-5
simr-1 pmt-2 timm-17B.1 pus-1 coq-3 rde-4 peb-1 otub-2 ftt-2 rpl-13 git-1 daf-10 spe-48 act-1 lem-3 nhr-270 cdc-14 gln-1 sec-61.B nhx-4 cdk-1 usp-39 nduf-2.2 nhr-60 dnj-19
seip-1 pbrm-1 atf-8 nhr-155 pole-1 exos-9 ints-9 mrpl-49 smo-1 ccz-1 nrd-1 mrpl-15 rpl-7 klp-16 atg9 rps-19 lsm-7 trap-1 usp-3 mrg-1 tipn-1 mep-1 clu-1 icd-1 thoc-5
ubr-5 ile-2 ire-1 uggt-1 lpd-7 trap-2 smu-2 sqd-1 sax-7 pccb-1 cct-7 pdi-2 npp-8 tlp-1 rbg-3 hmg-1.2 elt-1 taf-4 hil-3 madf-10 mix-1 attf-2 zfp-1 mdl-1 crt-1
nhr-201 yap-1 fasn-1 chst-1 rsp-2 dagl-2 ccar-1 kin-29 rps-26 obr-2 unc-84 nhr-47 sip-1 cyn-3 icd-2 arf-1 rde-10 cox-6B alg-5 nap-1 col-63 rack-1 npp-3 cyn-1 pdi-3
sec-61.A perm-3 let-858 gtbp-1 mom-1 gap-2 swsn-6 algn-13 vps-60 hir-1 hlh-30 bcat-1 glo-4 rsp-3 tim-1 dld-1 ant-1.2 chk-1 rme-6 rab-14 try-3 pinn-1 clec-57 chmp-7 alh-9
rpl-22 klp-18 hpo-18 rps-20 rps-27A hach-1 rps-23 his-72 hel-1 snx-13 npp-7 pqn-70 cblc-1 eif-3.I ent-2 mdh-2 his-1 sec-24.1 gad-1 haf-3 panl-3 ant-1.1 hsp-1 par-2 csb-1
prp-8 zfp-3 ash-2 ctf-4 gtsf-1 gdh-1 epn-1 dnj-20 smr-1 edc-4 let-607 mdt-19 tag-342 mrpl-37 col-38 alh-1 knl-2 fln-2 col-71 bath-42 aipl-1 ifb-1 ram-2 erfa-1 eaf-1
somi-1 sor-3 vha-8 srpa-68 paqr-1 rsp-7 cpz-2 arrd-19 alg-1 pfd-5 vha-1 acs-4 mgat2 czw-1 enpl-1 eif-3.B vha-4 ctf-8 daf-1 mrps-35 mdt-26 phip-1 let-765 nuaf-1 cox-5B
hcp-3 snx-1 rpn-3 ppk-3 symk-1 fipr-21 gcy-31 uaf-2 epg-8 snu-23 rpl-23 aip-1 nhr-58 myrf-1 gcc-1 ttc-4 prmt-1 pqn-21 cnk-1 lin-36 igcm-4 sdc-1 rpl-31 txdc-9 ceh-38
atg-9 rps-24 snr-3 rft-2 dnsn-1 cyp-13A2 ify-1 ubql-1 lin-7 sym-4 rpl-6 vps-25 tag-340 athp-1 bir-2 nxt-1 fust-1 copb-2 cpn-3 nyn-2 bre-4 col-10 pck-2 sym-2 cept-2
egrh-2 pigx-1 smc-4 rpl-24 vnut-1 syx-5 syf-2 hsr-9 fbxb-58 lin-39 akap-17A tsp-21 rpb-11 sri-5 chd-7 ift-43 pcmd-1 rab-5 pfd-1 rbg-1 rpl-21 ogt-1 col-72 dpy-10 lin-38
rps-4 lbp-9 pmk-2 pcca-1 cpz-1 arl-3 adk-1 rbm-39 tin-9.1 plk-1 cnc-8 mtx-1 nol-58 swsn-3 imb-1 fbxa-141 tpa-1 cul-3 natc-1 aka-1 pdhk-2 egl-4 lin-28 prp-19 ain-1
lst-1 asp-4 ogdh-2 shc-1 ubc-12 smk-1 kin-1 hst-2 cdc-25.2 ska-3 gtf-2E2 gpd-2 ima-2 akir-1 rsp-5 dpy-3 dnj-11 rps-18 acs-19 srh-246 tre-1 mrpl-55 pif-1 anc-1 nhr-49
tbcb-1 dpy-20 lsm-5 chaf-2 rpl-18A nfki-1 ccch-1 pde-12 col-172 act-2 rbm-25 nhr-94 nduf-9 cebp-2 vdac-1
